Organism: Xenopus tropicalis
Source: Alliance of Genome Resources disease annotations
Evidence codes: IEA electronic annotation

Associated genes (1):
- shoc2 (SHOC2 leucine-rich repeat scaffold protein): implicated via orthology, IEA based on SHOC2 (Hsa)

Disease: Noonan syndrome-like disorder with loose anagen hair 1
A Noonan-like syndrome with loose anagen hair that has material basis in heterozygous mutation in the SHOC2 gene on chromosome 10q25.
Identifier: DOID:0080692
Synonyms: Mazzanti syndrome; NSLH; NSLH1; SHOC2-RELATED CONDITION; Tosti syndrome
Parent terms: is a Noonan syndrome-like disorder with loose anagen hair
